# Ventricular Remodeling

Organism: Homo sapiens
Source: DisGeNET, curated associations
Class: Organ or Tissue Function

Associated genes (21):
- ADRA1A (adrenoceptor alpha 1A): score 0.30; CTD; 1 papers
- AGT (angiotensinogen): score 0.30; CTD; 1 papers
- CTNNB1 (catenin beta 1): score 0.30; CTD; 1 papers
- GATA4 (GATA binding protein 4): score 0.30; CTD; 1 papers
- SMAD2 (SMAD family member 2): score 0.30; CTD; 1 papers
- SMAD3 (SMAD family member 3): score 0.30; CTD; 1 papers
- NFE2L2 (NFE2 like bZIP transcription factor 2): score 0.30; CTD; 1 papers
- NOS1 (nitric oxide synthase 1): score 0.30; CTD; 1 papers
- NPPA (natriuretic peptide A): score 0.30; CTD; 1 papers
- NPPB (natriuretic peptide B): score 0.30; CTD; 1 papers
- OPA1 (OPA1 mitochondrial dynamin like GTPase): score 0.30; CTD; 1 papers
- SLC9A1 (solute carrier family 9 member A1): score 0.30; CTD; 1 papers
- TCF7L2 (transcription factor 7 like 2): score 0.30; CTD; 1 papers
- TGFB1 (transforming growth factor beta 1): score 0.30; CTD; 1 papers
- AXIN2 (axin 2): score 0.30; CTD; 1 papers
- HAND2 (heart and neural crest derivatives expressed 2): score 0.30; CTD; 1 papers
- ROCK2 (Rho associated coiled-coil containing protein kinase 2): score 0.30; CTD; 1 papers
- MFN2 (mitofusin 2): score 0.30; CTD; 1 papers
- DSTN (destrin, actin depolymerizing factor): score 0.30; CTD; 1 papers
- FIS1 (fission, mitochondrial 1): score 0.30; CTD; 1 papers
- TBX20 (T-box transcription factor 20): score 0.30; CTD; 1 papers

UMLS: C0600519
